Human Mitocarta 2 Symbols
Homo sapiens, Enrichr library Enrichr Users Contributed Lists 2020

Set type: gene lists contributed by users
Resource: https://maayanlab.cloud/Enrichr

Genes (1087):
SLC25A28, ACADS, OXCT1, OPA1, WDR81, PTCD2, RMDN3, GATM, PDK4, METTL15, SLC25A12, EPHX2, NDUFB8, COQ2, TSFM, ACOT7, COMT, SLC25A41, KMO, GLS2, BCKDHB, CDC25C, GOT2, HEBP1, COX6A1,
MRPL14, ACOX3, TMEM11, RMND1, NME4, PDP2, PIF1, NDUFV3, MRPL48, DNLZ, CHCHD1, MRPS27, MRPL22, NDUFS6, BAX, TUBB3, COX19, PRDX4, ABHD11, MT-ATP8, IDH2, NDUFB5, ELAC2, HDHD3, SLC25A21,
NDUFA8, RPUSD4, NDUFB7, TXN2, MRPS10, MRPL19, COX4I2, HINT2, TCAIM, SARS2, NDUFAF7, TARS2, NIT2, AASS, MRPL15, BCKDK, BPHL, MIMS2, DNAJC4, LRPPRC, PDK1, COX7A1, CCDC51, PCCA, SDHB,
DARS2, HSCB, SLC25A47, PHB2, ME3, CCT7, PICK1, DECR1, ATIC, COX7A2L, ETHE1, GUK1, NDUFV1, TIMMDC1, IDH3A, RDH11, TIMM50, SLC25A45, CPS1, PNPLA8, NSUN4, MRPS22, DBT, TDRKH, CASP8,
NFS1, AFG3L2, MTHFD2L, SLC25A24, MT-CO2, LACTB2, TSTD3P, POLDIP2, SPATA20, PCBD2, NDUFAF2, LIAS, PDSS2, MTFP1, MRPS24, MTCH1, TMEM70, NDUFB10, C1QBP, STOM, MRPS35, NDUFAB1, DHX30, LYPLAL1, PDP1,
CYB5A, OCIAD1, SERAC1, KIF1B, SLC25A25, COA5, SLC25A48, PDE12, HTATIP2, NDUFS7, CA5A, ABAT, MLYCD, CYCS, CISD2, LETMD1, APOO, SUCLA2, HSPD1, OSBPL1A, CHCHD5, CLYBL, PRELID1, ECI1, TCIRG1,
NCEH1, AGXT2, ABCB9, FASTKD4, NFU1, SLC25A13, ATAD3C, FDX1, VDAC2, MTHFD1L, TMEM143, ABCD1, SDSL, SLC25A31, NDUFB9, TXNRD2, AMT, PI4KA, TMBIM4, DNAJC11, BLOC1S1, GPT2, ATPAF2, AKR7A2, COA3,
DHRSX, SURF1, ETFA, ATAD3A, SUCLG1, CISD3, ARG2, THG1L, MRPS28, HSDL2, GRHPR, ACAD10, SCO1, PRDX5, MARS2, FAHD1, EARS2, ACADM, LIPT2, PANK2, GLUD1, MRPS7, COX8C, ACACA, SECISBP2,
TOMM20, PXMP2, SAMM50, SPTLC2, VDAC1, MTFR1L, COX7B, DAP3, RAB11FIP5, MFF, NIF3L1, STARD7, STOML1, FUNDC2, FTH1, MALSU1, MRPL37, ARMC10, SLC30A9, MTX1, MTFMT, CLIC4, RHOT2, FASTKD5, COX6A2,
ASAH2, TIMM10, MRPL39, ACSM2B, PMPCB, SDHAF1, TIMM8B, TIMM8A, SLC16A7, RPS15A, SERHL, CCDC127, PMPCA, NARS2, MRPL32, CHCHD10, AIFM3, MT-CO3, BAK1, PPM1K, SLC25A43, MRPL30, DLD, TEFM, PMAIP1,
IFI27, GUF1, TUFM, OBSCN, GSTK1, RPL10A, SIRT3, FASTKD3, ACADSB, UQCR10, COX10, FECH, PABPC5, PDHA2, VWA8, MT-ND2, FHIT, EHHADH, LYRM7, RAB32, LARS2, MCCC1, MTG2, CMC1, PKLR,
WARS2, DLAT, GCDH, BAD, MSRB2, RPIA, GLDC, CLPX, ECHS1, COX17, NAGS, GLRX2, CBR3, ACOT9, PTCD3, SLC25A38, NMNAT3, COQ9, UQCRH, MRPL52, SCP2, UQCRC1, NDUFB2, MRPL11, HMGCS2,
ATXN2, LONP1, NT5C, UQCC2, SLC25A4, AGR2, HIGD2B, DMPK, NDUFAF4, SFXN5, IDH3G, CHCHD3, HSD17B8, AMACR, HSD17B10, AKR1B10, EXOG, FPGS, THEM4, TKT, UNG, ACADL, SDR39U1, TMEM186, SLC25A3,
NLRX1, SLC30A6, MRPS6, PACSIN2, ACADVL, AIFM2, MRPL36, NUBPL, MRPL50, LYRM9, NBR1, MRPS30, CARS2, COA7, COXFA4, IMMP2L, BNIP3L, UCP3, NEU4, MRPL1, ISCA1, UQCRFS1P1, FASTKD1, SYNJ2BP, TRAP1,
SLC25A36, PPOX, MGST3, MPC2, ACO2, NDUFA11, MRPS12, ACAA1, ALAS2, PPIF, MRPS16, CYP24A1, ACSM1, ARL2, RAB35, LYRM4, OXLD1, ROMO1, ACOT13, CYP11A1, COQ4, PSMA6, PITRM1, MTRF1L, NIPSNAP3A,
DHRS4L1, ABCB10, ABCD3, PTRH1, TMEM14DP, ALDH18A1, MRPL4, AIFM1, METTL15P1, MTHFD2, AARS2, TFB1M, LYRM2, TRUB2, TMEM14C, MPST, NDUFAF5, GNG5B, GTPBP6, SIRT4, RMDN1, PISD, ECHDC1, MRPS5, ACP6,
MT-ND3, IDE, MDH2, COX14, GLYAT, SFXN1, MRPL40, ACOT2, NDUFA7, UQCRHL, NDUFS5, MRPS34, GHITM, COX6B1, ATP10D, HIGD2A, TOMM40L, DNAJC19, FKBP10, NT5DC3, PCK2, PDHX, SLC25A51, DTYMK, ACSM5,
IFI27L1, NUCB2, EEFSEC, GPX1, TOP1MT, FARS2, CKMT1B, PPTC7, ME2, CYC1, ABCB7, GPX4, GSTZ1, MCU, SOD2, ALKBH7, QDPR, DNM1L, TIMM10B, MAOA, MMACHC, RPS18, MUTYH, CA5B, MPV17L,
NME3, MTFR1, POLG2, LAMC1, RAB24, AK4, DHRS4, RHOT1, MRPL34, AADAT, ECSIT, TIMM9, MRPL2, CMC2, UQCRQ, OMA1, MRPS26, MTERF1, CMPK2, FAM162A, SLC25A46, AURKAIP1, CYP27B1, POLG, HMGCL,
CLPB, PPA2, PINK1, ADCK2, HSD17B4, SLC25A11, NDUFB4, SLC25A42, OXSM, CRLS1, PARK7, RPUSD3, MT-ND5, NOA1, NDUFC2, ALDH3A2, TMEM65, CYB5R3, COX15, AK4P3, TIMCC, ECI2, BCS1L, AGMAT, DGUOK,
SSBP1, MECR, DHCR24, SFXN4, PDK3, SLC25A1, PRDX2, GDAP1, LYRM1, OAT, PDPR, GATC, VDAC3, SDHAF2, FDPS, RSAD1, GLRX5, BDH1, NDUFS4, TMEM205, BID, SDHA, AGPAT5, NUDT19, HK2,
TRNT1, UCP2, ABCD2, NDUFAF3, HSPA9, GTPBP10, PRELID2, SLC22A4, RBFA, MRPS18C, TTC19, SND1, COA6, LDHAL6B, MCAT, SLC25A32, SLC25A5, PTRH2, NUDT5, MRPS11, LONP2, HAGH, DDX28, ARF5, TOMM5,
MRPL43, GFM2, MTPAP, OSGEPL1, GLYCTK, SUCLG2, PTS, MCCC2, SLC25A20, MRPL23, CPT1C, SLC25A34, RNASEH1, YME1L1, ENDOG, PDK2, PYURF, MFN1, GCAT, ADCK1, SLC25A19, MRPS33, TMEM126B, ME1, MTIF2,
DUSP26, ABCB6, ACCS, CAT, MAVS, GRPEL2, PNPO, SLC25A27, CRAT, SLC25A37, MRPL53, NDUFS1, FAHD2A, OGDH, GTPBP3, NIPSNAP3B, MICU2, MRPS23, FDXR, GSTO1, CHCHD4, EMC2, COX6C, ALDH1L2, DMGDH,
MRPL17, PDSS1, LDHD, NT5DC2, ECH1, DHTKD1, NDUFAF1, MCUR1, MT-ND4, MMADHC, NDUFAF6, METAP1D, SPG7, NDUFA5, FH, TOMM7, ALKBH3, AGK, OCIAD2, MRPL46, NDUFS8, FKBP8, CPT1B, NT5M, FXN,
APEX2, THNSL1, SNAP29, COX8A, MIPEP, COX16, UCP1, AKR1B15, STX17, MRPL28, CROT, TOP3A, ACAT1, CHCHD6, DNAJA3, PEX11B, MT-ND1, SLC25A44, STOML2, MRPL24, ANGEL2, LDHB, PNPT1, SLC25A15, PYCR1,
MTHFD1, NNT, MT-ND4L, DNAJC28, MSRA, GCSH, HTRA2, GRSF1, HOGA1, DBI, TMLHE, MRPL27, CKMT1A, IBA57, ACOX1, PET117, MRPL51, SDHC, CHDH, NDUFB6, NUDT2, ACAD8, SHMT1, MRPL47, MRPS14,
NDUFC1, ALDH1L1, MPV17, CHCHD2P9, UQCRC2, NIT1, ACYP2, MLH1, TSPO, ECHDC3, MTRF1, ERAL1, MSRB3, HARS2, FAM185A, TSTD1, ETFDH, PTCD1, LDHAL6A, TMEM177, LIPT1, ADCK5, FOXRED1, MRPL41, SLC25A22,
MICU1, SCCPDH, NUDT9, MRPL3, ATAD1, OTC, DHRS1, DNA2, AK2, SLC16A11, SLC25A14, NDUFC2-KCTD14, HMBS, QRSL1, MRPL35, LAP3, MT-CYB, FASTKD2, BOLA3, DCAKD, TRMU, DHRS7B, SUPV3L1, COQ10A, PDHA1,
CPT2, CHCHD2, FASN, MUL1, GFM1, RARS2, TIMM13, OGDHL, KGD4, NDUFA3, SARDH, COX20, TYSND1, MTHFS, MRPL21, ABCA13, SCO2, BCL2, HADHB, APOOL, BCL2L2, POLRMT, MRPL57, COQ10B, CCDC90B,
MRPL55, TFB2M, CPT1A, DCXR, MRPS15, FAHD2B, SLC25A40, ACSL1, TOMM34, ECHDC2, AKAP1, RPL34, MRPS9, XPNPEP3, IDH3B, MRRF, CISD1, AKAP10, GOLPH3, CRY1, CYP27A1, ABHD10, ALDH7A1, ETFB, MFN2,
ABCF2-H2BK1, FBXL4, ACSM3, IARS2, MRPL49, OXA1L, ACO1, RDH13, SLC25A16, NDUFA2, CBR4, MRM1, GSR, AKR7L, AGXT, RECQL4, COX4I1, NDUFS2, TIMM22, NUDT8, MTCP1, NUDT6, UQCRB, CPOX, CYP11B1,
MRS2, MOCS1, HAO2, TIMM23, METTL8, NDUFA12, CS, PRDX3, NSUN3, HINT1, TRMT1, PHYH, STAR, CLPP, CHPT1, HINT3, TRIAP1, SMDT1, PYCR2, MRPL12, PGAM5, FUNDC1, MGARP, RPL35A, NDUFA6,
SPR, DHRS4L2, MRPL20, TOMM22, MRPS21, MT-ND6, OPA3, MTX2, BCAT2, CYP11B2, MTIF3, TACO1, BCL2L1, COQ7, MGST1, SLC37A4, MIEF1, MDH1, PCCB, PET100, AHCYL1, OXR1, NDUFB11, UQCC1, ACSF3,
ACAD11, TIMM23B, GFER, CEP89, ALDH5A1, FTMT, SLC25A29, GPD2, TRIT1, HIBADH, OXNAD1, MRPS18B, MRPL18, CKMT2, PRSS35, NLN, ALDH9A1, TIMM44, ACAA2, GADD45GIP1, MPV17L2, TMEM14EP, MIMS1, ACOT1, PTPMT1,
COQ3, ACACB, ATAD3B, TXNDC12, HADHA, PRDX6, YBEY, HEMK1, TIMM17B, SLC25A18, ABCF2, MTCH2, GLS, GRPEL1, COX5A, MRPL42, HIGD1A, SLC25A39, UQCRFS1, SIRT5, PUS1, TXNRD1, SLC25A10, HSPB7, PGS1,
SDHD, COX18, PARS2, MRPL38, MRPS31, QTRT1, TRMT10C, COX5B, CMC4, MRPL44, MTO1, ADHFE1, NDUFB3, NDUFV2, TMEM126A, MPC1, CHCHD7, MRPS17, AKR7A3, ACLY, AK3, PRODH, IDH1, NDUFA10, RPS14,
SPRYD4, P4HB, MRPS18A, GLUD2, VARS2, TRMT2B, NME6, MT-ATP6, TST, PPWD1, PDF, TPI1, NCOA4, CYB5R2, PTPN4, NDUFA13, COX7A2P2, MACROD1, PAICS, GAPDH, PRODH2, PARL, ALDH2, SUOX, ALKBH1,
METTL17, IFI27L2, NDUFB1, DUT, MMAB, ACAD9, SHMT2, CYB5B, ISCA2, NADK2, ATPAF1, RDH14, MRPL13, COX7A2, RFK, NDUFS3, UQCR11, HIBCH, IMMP1L, YARS2, ALDH6A1, BCKDHA, HK1, NDUFA9, SLC25A53,
MCEE, TMEM14B, SLC25A17, L2HGDH, GPAM, METTL5, DIABLO, PC, TOMM40, TCHP, MRPL33, DLST, COA4, ACSS1, GLOD4, ACSS3, COASY, SLC25A33, ISOC2, COQ5, SOD1, SLC25A30, NIPSNAP1, ACSM2A, FLAD1,
SLC16A1, BOLA1, COX11, BNIP3, SLC25A26, PLGRKT, FABP1, OGG1, MRPL16, ACSL6, MAOB, ALDH1B1, TFAM, IVD, HSPE1, TRMT11, MRPS25, NDUFA1, LETM2, TK2, MRPL45, DNAJC15, PDHB, ISCU, DDAH1,
HCCS, HADH, ABCB8, TOMM6, ACSF2, ALDH4A1, MRPL9, D2HGDH, NGRN, KRT5, FASTK, PSTK, PAM16, TIMM21, ALAS1, DHODH, HSDL1, MRPL54, NTHL1, ACSL4, RTN4IP1, PXMP4, AUH, MTG1, REXO2,
COX6B2, SLIRP, LETM1, SUGCT, PREPL, SLC25A35, COMTD1, GNG5, ABCA9, TAMM41, CRYZ, SLC25A52, IMMT, LACTB, SPATA19, MRPL10, COX7C, SLC25A23, MRPS2, PUSL1, PTGES2, SFXN3, GPI, LYPLA1, MT-CO1,
BCL2L13, DNAJC30, COQ6, DUS2, TIMM17A, SERHL2, NUDT13, MGME1, EFHD1, SFXN2, RCN2, FIS1
